Organism: Rattus norvegicus
Source: Gene Ontology annotations
Aspect: molecular function
Evidence codes: IEA electronic annotation; ISO sequence orthology

Genes annotated directly (1):
- Nqo2 (N-ribosyldihydronicotinamide:quinone dehydrogenase 2): enables, IEA; ISO

GO term: dihydronicotinamide riboside quinone reductase activity
Catalysis of the reaction: 1-(beta-D-ribofuranosyl)-1,4-dihydronicotinamide + a quinone = 1-(beta-D-ribofuranosyl)nicotinamide + a hydroquinone.
Identifier: GO:0001512
Synonyms: ribosyldihydronicotinamide dehydrogenase (quinone) activity
Parent terms: is a oxidoreductase activity, acting on diphenols and related substances as donors
